Phenotype: Female-limited expression
Species: Homo sapiens
Database: Human Phenotype Ontology gene annotations
Description: Used to refer to a monogenic trait linked to an autosomal locus in which the phenotypic effects of allelic differences are expressed only in the female sex.
Identifier: HP:0034344
Parent terms: is a Sex-limited expression

Genes with this phenotype in their diseases (1):
- POF1B (POF1B actin binding protein): premature ovarian failure 2B (OMIM:300604)
